# Apoptosis and Immediate Early Gene Activation in Epileptiform Disorders

Organism: Homo sapiens
Source: Enrichr library Elsevier Pathway Collection
Set type: genes taking part in a curated pathway
Resource: http://www.transgene.ru/disease-pathways/

Genes (55):
- TNF (tumor necrosis factor)
- DRD3 (dopamine receptor D3)
- CASP8 (caspase 8)
- AIFM1 (apoptosis inducing factor mitochondria associated 1)
- GABRA1 (gamma-aminobutyric acid type A receptor subunit alpha1)
- BAX (BCL2 associated X, apoptosis regulator)
- DRD5 (dopamine receptor D5)
- PLCB1 (phospholipase C beta 1)
- HTR2B (5-hydroxytryptamine receptor 2B)
- RASGRF1 (Ras protein specific guanine nucleotide releasing factor 1)
- CASP9 (caspase 9)
- GRIA2 (glutamate ionotropic receptor AMPA type subunit 2)
- JUN (Jun proto-oncogene, AP-1 transcription factor subunit)
- CREBBP (CREB binding lysine acetyltransferase)
- FOS (Fos proto-oncogene, AP-1 transcription factor subunit)
- DRD1 (dopamine receptor D1)
- BID (BH3 interacting domain death agonist)
- PRKCA (protein kinase C alpha)
- CAPN1 (calpain 1)
- PPP1R1B (protein phosphatase 1 regulatory inhibitor subunit 1B)
- GRIA1 (glutamate ionotropic receptor AMPA type subunit 1)
- RAP1A (RAP1A, member of RAS oncogene family)
- FADD (Fas associated via death domain)
- RASGRP1 (RAS guanyl releasing protein 1)
- AKT1 (AKT serine/threonine kinase 1)
- HTR6 (5-hydroxytryptamine receptor 6)
- GNAQ (G protein subunit alpha q)
- NPY (neuropeptide Y)
- MAP2K1 (mitogen-activated protein kinase kinase 1)
- GSK3B (glycogen synthase kinase 3 beta)
- BCL2 (BCL2 apoptosis regulator)
- FAS (Fas cell surface death receptor)
- MAPK3 (mitogen-activated protein kinase 3)
- DRD2 (dopamine receptor D2)
- HTR4 (5-hydroxytryptamine receptor 4)
- CAMK4 (calcium/calmodulin dependent protein kinase IV)
- TNFRSF1A (TNF receptor superfamily member 1A)
- BRAF (B-Raf proto-oncogene, serine/threonine kinase)
- DRD4 (dopamine receptor D4)
- CYCS (cytochrome c, somatic)
- MAP2K2 (mitogen-activated protein kinase kinase 2)
- GNAS (GNAS complex locus)
- TP53 (tumor protein p53)
- BDNF (brain derived neurotrophic factor)
- CREB1 (cAMP responsive element binding protein 1)
- FASLG (Fas ligand)
- BAD (BCL2 associated agonist of cell death)
- BCL2L11 (BCL2 like 11)
- HTR2A (5-hydroxytryptamine receptor 2A)
- RAF1 (Raf-1 proto-oncogene, serine/threonine kinase)
- HTR2C (5-hydroxytryptamine receptor 2C)
- BBC3 (BCL2 binding component 3)
- TRADD (TNFRSF1A associated via death domain)
- MAPK1 (mitogen-activated protein kinase 1)
- ARRB2 (arrestin beta 2)
